Organism: Homo sapiens
Source: Harmonizome dataset GO Biological Process Annotations 2025
Set type: biological process
Association: gene-biological process associations from curated gene annotations
Measurement: association by literature curation

Genes (16):
EHD1 SCARB1 SREBF2 NR1H2 PPARD CES1 APOB MSR1 NR1H3 ABCA1 LPL TTC39B PPARG PPARA ABCG1 TREM2

Gene list: regulation of cholesterol storage
Any process that modulates the rate or extent of cholesterol storage. Cholesterol storage is the accumulation and maintenance in cells or tissues of cholesterol, cholest-5-en-3 beta-ol, the principal sterol of vertebrates and the precursor of many steroids, including bile acids and steroid hormones. (Gene Ontology, GO_0010885)
Link: http://amigo.geneontology.org/amigo/term/GO:0010885
